Organism: Homo sapiens
Source: miEAA, miRPathDB GO Biological process mature

microRNAs (1):
hsa-miR-564

microRNA set: spermine catabolic process
